Organism: Homo sapiens
Source: Harmonizome dataset TISSUES Experimental Tissue Protein Expression Evidence Scores
Set type: tissue
Association: protein-tissue associations by integrating evidence from experimental studies
Measurement: association by data aggregation

Genes (262):
DDI1, NRIP1, MACF1, AHNAK, MYH9, DYNC1H1, CLTC, NHERF4, NUMA1, TMSB4XP8, TMSB4X, VCL, FLNA, NCF1, EEA1, ATP5F1A, EIF3E, LTA4H, PTPRC, GPI, ATP5PB, ARHGDIB, EEF2, ARPC2, SMC3,
MNDA, EIF3L, ANXA1, ANXA5, TALDO1, TKT, SRP14, PGAM1, HLA-DPB1, SH3BGRL3, MYL6, GABARAP, RHOA, RPLP2, FGL2, IER2, RBFOX2, RPL30, COTL1, NUP210L, RPL37, C1orf35, RPLP1, RPL27A, LGALS1,
PFDN5, KIF23, RPS3A, S100A4, EIF1, S100A8, S100A9, CD74, RPL39, CEBPD, TGFBI, MYD88, GRN, TSC22D3, RPL32, RPL34, LGALS3, CAP1, PGAM4, SPTAN1, SELL, RPS27A, GPX1, LAMTOR1, CST3,
NFKBIA, RPL10A, TRIR, FAU, A2M, SLC25A6, USP48, RPS6, TYROBP, TPT1, DUSP1, SRGN, RPL23, RPL27, RPL24, RPL28, RPS8, RPS9, TSPO, PLEKHA7, SAT1, RPS11, RPS13, RPL36A, RPS7,
TMA7, LAPTM5, RPL41, RPS15A, CD14, JUND, RPS16, RPS15, RPS14, RPL19, RPL11, RPL17, RPL14, HLA-DRA, SGK1, CD48, VIM, RPS18, RPS19, JUNB, CLIC1, RPL5, RPL4, RPL6, RPL9,
RPL8, OAZ1, SNX32, COX6A1, DIAPH1, RPS29, RPS28, ITM2B, KLF2, NOP53, TXNIP, PSAP, B2M, CEBPB, CSTA, PLBD1, S100A12, S100A10, S100A11, FTH1, RACK1, RPS21, RPS23, NCOA4, YBX1,
IFI30, RGS2, ACTN1, SPATA17, HLA-DMB, RPL18A, RPL17P9, BTG1, CALM2, UBA52, CTSS, LYZ, RPS25, RPS24, HCK, ANP32B, EFHD2, FOS, RPL37A, DOCK2, PDAP1, RSF1, ITGB2, CFH, H3-5,
UBB, FCN1, UBC, PFN1, CHCHD2P9, TMSB10, DDX5, PRAM1, TOMM7, EIF3F, EIF3A, ALDH2, CMTM6, BRI3, H3-3A, LONP1, DDAH2, ZFP36, EEF1B2, ATP5F1E, ATP6V0D1, HK1, VCP, UBR4, SPTB,
FGB, GPD2, TPP2, UGGT2, GTF2H4, UGGT1, STIP1, HSP90AA1, NBEAL2, DCTN1, MYO18A, COPA, FGA, HSP90B1, ALB, ENPP1, P4HB, ACLY, PDIA4, EHD1, CCT3, ARHGAP45, WDR1, SPTBN4, UNC13D,
IRF7, PSPC1, SPTBN2, SPTA1, VWF, WDFY3, MMRN1, NBEAL1, WDR44, PYGL, WNT8B, ANK1, F5, UBE2O, CASS4, SYTL4, UTRN, CNGB1, VPS13A, LRRC57, DAAM2, PIEZO2, TAF1B, ZNF559, DAAM1,
CCDC181, CFAP36, YARS1, LTF, ZSCAN12, KIF16B, CREM, PYGB, CREB1, NEXN, TMC1, SLC12A1

Set: adult stem cell
Adult stem cells are undifferentiated cells that reproduce daily to provide certain specialized cells. Until recently it was thought that each of these cells could produce just one particular type of cell. This is called differentiation. However in the past few years, evidence has been gathered of stem cells that can transform into several different forms. (BRENDA Tissue and Enzyme Source Ontology, BTO_0002666)
